GO term: intracellular sphingolipid homeostasis
Species: Drosophila melanogaster
Database: Gene Ontology annotations
Description: A homeostatic process involved in the maintenance of a steady state level of sphingolipids within a cell.
Identifier: GO:0090156
Synonyms: cellular sphingolipid homeostasis
Parent terms: is a intracellular chemical homeostasis; is a lipid homeostasis
Aspect: biological process
Evidence codes: IBA biological aspect of ancestor

Genes annotated directly (1):
- ORMDL (Orosomucoid 1-like): involved in, IBA
